Gene set: mmu-miR-770-5p
Species: Mus musculus
Database: Enrichr library TargetScan microRNA 2017
Set type: predicted targets of a microRNA
Resource: http://www.targetscan.org/

Genes (1701):
4933427D14Rik, Aadacl3, Aadacl4, Aak1, Aatk, Dcc, Abcd3, Abcg4, Abcg5, Abhd12, Abhd5, Abl2, Ablim1, Ablim3, Acad10, Acbd4, Acsl5, Actn1, Actr1b, Acvr1, Acvr2a, Acvr2b, Adam12, Adam17, Adam22,
Adamts15, Adamts17, Adamts2, Adamts3, Adamtsl2, Adarb1, Adcy1, Adcy2, Adcy5, Adgb, Adgrg2, Adipor2, Adnp2, Adrb1, Afap1, Aff3, Agap1, Agfg1, Ago1, Agpat3, Agpat4, Agpat5, Agps, Agrn, Ahcyl1,
Ahr, Airim, Ak1, Ak2, Akain1, Akap11, Akt2, Aktip, Aldh7a1, Amer2, Amotl1, Amotl2, Anapc11, Angpt2, Ank, Ankrd13c, Ankrd23, Ankrd35, Ankrd40, Ankrd49, Ankrd52, Anp32e, Ap1ar, Ap4e1, Apaf1,
Apba2, Aplnr, Aplp2, Appbp2, Appl1, Aptx, Aqp2, Arf3, Arf5, Arf6, Arhgap23, Arhgap24, Arhgap44, Arhgef4, Arhgef7, Arid1a, Arid5b, Ark2c, Arl10, Arl13b, Arl3, Arl4c, Arl5b, Armc7, Arnt2,
Arpp21, Arrdc4, Arsi, Asap2, Asb1, Asb10, Asb3, Asb6, Asic4, Asph, Atf6, Atg12, Atg16l1, Atg2a, Atg4b, Atg4d, Atg9a, Atp13a4, Atp1b3, Atp1b4, Atp2a2, Atp2b2, Atp2b4, Atp6v0a4, Atp6v1a,
Atp8a2, Atp8b4, Atxn1, Atxn7l1, Aunip, B3galnt2, B3galt1, B3galt4, B3glct, B3gnt7, B4galnt4, Bach2, Bag1, Bag2, BAGE2, BAGE3, BAGE4, BAGE5, Bahcc1, Basp1, Bbx, Bcar1, Bcat1, Bcl11b, Bcl2l11,
Bcl7a, Bdh1, Bdh2, Bend3, Bend4, Bet1l, Bhlhe41, Bmp3, Bmp7, Bmpr1a, Brd3, Brd4, Brf2, Brms1l, Brwd1, Btg1, Btla, Bud31, C11ORF45, C11ORF87, C12ORF49, C14ORF119, C14ORF28, C16ORF52, C16ORF71,
C16ORF92, C17ORF102, C17ORF53, C18ORF25, C1galt1, C1ORF226, C1QTNF8, C1qtnf9, C20ORF194, C22ORF24, C2cd4b, C2ORF68, C2ORF71, C5ORF24, C5ORF30, C5ORF63, C6ORF106, C6ORF120, C6ORF223, C6ORF89, C7ORF73, C8ORF46, C8ORF82, C9ORF152, Ca5b,
Cables1, Cacna1c, Cacna1e, Caln1, Calu, Camk1d, Camk2b, Camk2d, Camk2n2, Camkk1, Camkk2, Camsap1, Camsap2, Camta1, Canx, Capn3, Card10, Card14, Carhsp1, Carnmt1, Cask, Casq2, Casz1, Cbarp, Cbl,
Cbll1, Cbln2, Cbx2, Cbx4, Ccdc117, Ccdc14, Ccdc142, Ccdc174, Ccdc47, Ccdc50, Ccdc62, Ccdc71l, Ccdc80, Ccl8, Ccn4, Ccnd2, Ccne2, Ccng2, Ccnl2, Ccnt2, Ccr7, Ccser1, Ccser2, Cd200r1l, Cd244a,
Cd302, Cd38, Cd59a, Cd84, Cd8a, Cd99l2, Cdca7, Cdh5, Cdh6, Cdhr3, Cdk12, Cdk18, Cdk19, Cdk6, Cdkl3, Cds2, Cecr2, Celf6, Celsr3, Cemip, Cenpf, Cenpo, Cerk, Chd5, Chm,
Chrd, Chrna4, Chrnb3, Chst14, Chst3, Chtop, Churc1, Cibar2, Cidec, Cilp, Cipc, Cisd1, Cisd2, Cisd3, Ckap5, Clasp1, Clcn5, Clec2l, Clic5, Clk3, Clmn, Clns1a, Clrn1, Cmtm4, Cmtm6,
Cnot6, Cnot6l, Cnot7, Cnppd1, Cnr1, Cntn2, Cog3, Cog5, Cog6, Col10a1, Col17a1, Col24a1, Col4a4, Col5a1, Col6a2, Colgalt1, Colq, Commd9, Cops7b, Cops8, Copz1, Coro2a, Coro6, Cpeb1, Cpne6,
Cpxm1, Cramp1, Creb3l3, Creb5, Crebl2, Creg1, Crispld1, Csde1, Csf1r, Csnk1d, Csrnp2, Cstf2t, Ctbp1, Ctcfl, Ctdsp1, Ctnnb1, Ctr9, Ctsa, Ctsk, Cul2, Cul5, Cux1, Cx3cr1, Cxcl13, CXORF40B,
Cyb561, Cyb561d1, Cyld, Cyp19a1, Cyp24a1, CYP2A13, CYP2A6, Cyp7b1, Cyth1, Cyth3, D5Ertd579e, D630045J12Rik, Dact1, Dapk1, Dapp1, Dazap2, Dcbld2, Dclk1, Dctn6, Dcun1d1, Dcun1d4, Ddx42, Ddx46, Ddx5, Ddx6,
Dennd1b, Denr, Depdc1a, Derl3, Dexi, Dhcr24, Dhx33, Diaph1, Dido1, Dio2, Dlat, Dlc1, Dlg2, Dlg3, Dlst, Dlx1, Dmp1, Dmrta2, Dnajc11, Dnajc27, Dnajc5, Dnal1, Dnm1l, Dnm3, Dot1l,
Dpf1, Drp2, Dpysl3, Dpysl5, Draxin, Dsc2, Dstyk, Dtna, Dtwd2, Dtx4, Dusp7, E2f2, E2f4, Edar, Eef2k, Eef2kmt, Eeig2, Efna5, Efnb2, Efr3b, Egfl7, Egr3, Ehd4, Ehhadh, Eif1ax,
Eif2b3, Eif3l, Eif4a3, Eif4e, Eif4h, Elac1, Elk4, Ell, Elmod2, Eln, Elovl4, Elovl6, Elovl7, Emb, Eml5, Eml6, Enah, Engase, Ensa, Entpd7, Ep300, Epb41l5, Epha10, Eps8l2, Erbb3,
Erc2, Ereg, Eri3, Erlin2, Ermn, Ern1, Erp44, Espnl, Esyt1, Ets2, Etv1, Evi5l, Exoc2, Ext2, Eya4, F13a1, Fa2h, Fam120c, Fam124a, Fam13b, Fam163a, Fam168b, Fam222b, Fam234b, Fam32a,
Fam53b, Fam53c, Fam81b, Fam91a1, Fastkd2, Faxc, Fbn1, Fbn2, Fbxl18, Fbxl2, Fbxl3, Fbxl5, Fbxo25, Fbxo28, Fbxo32, Fbxo34, Fbxo40, Fbxo41, Fbxo45, Fbxw7, Fchsd2, Fcrlb, Fem1b, Fgg, Fhip2a,
Fign, Fignl2, Fkbp7, Fkbp9, Fkrp, Flg2, Flt1, Flvcr2, Fmnl2, Fmod, Fnbp1, Fnbp1l, Fos, Foxc1, Foxj2, Foxk2, Foxl2, Foxn4, Fras1, Fsd1l, Fto, Fundc2, Furin, Fut8, Fut9,
Fyb2, Fzd4, Fzd5, Gabbr2, Gabrg1, Gabrr1, Galc, Galnt4, Gan, Gapt, Gask1b, Gata2, Gatad2a, Gatad2b, Gc, Gbp2b, Gbp3, Gch1, Gemin7, Gfi1, Gfra1, Gigyf2, Git2, Gja8, Gjb2,
Gli2, Glis3, Glod5, Glrx, Glrx5, Glyctk, Gm21992, Gmnc, Gna12, Gna13, Gnai1, Gnai3, Gnl1, Golga1, Golga7b, Golim4, Gorab, Gosr1, Gosr2, Gpbp1, Gpc6, Gpd1, Gpn2, Gpr107, Gpr17,
Gpr180, Gpr26, Gpr6, Gprc5a, Gpx3, Gpx7, Gramd2a, Gramd2b, Grap, Grem1, Gria1, Gria3, Grin2a, Grin2b, Grina, Grm4, Grm6, Gspt1, Gtf2i, Gtpbp1, Gtpbp2, Gucy1a1, Gucy1b1, Gyg1, Gzf1,
H1f3, Hat1, Hbp1, Hbs1l, Hcar2, HCAR3, Hcn3, Hdac1, Hddc3, Heatr1, Hectd3, Hectd4, Hecw1, Helz, Hemk1, Henmt1, Hes2, Hey1, Hey2, Hhex, Hic2, Hif1an, Hinfp, Hipk1, Hipk2,
Hltf, Hmg20a, Hmgb1, Hmgcs1, Hmgn3, Hnf1a, Hnf1b, Hnrnpa1, Hnrnpdl, Hnrnpul1, Cpd, Hoxa10, Hoxb7, Hoxc11, Hoxc13, Hoxd10, Hrnr, Hs2st1, Hsdl1, Hspa2, Hspb7, Htt, Hvcn1, Hyal2, Hycc1,
Hycc2, Iba57, Ica1l, Ice2, Icmt, Ide, Ifngr2, Ift80, Igbp1, Igf1, Igf2bp1, Igf2r, Igfn1, Igsf1, Igsf5, Igsf9b, Ikzf2, Il17rd, Il22ra1, Il24, Il31ra, Il33, Il6ra, Il6st, Ildr2,
Incenp, Ing5, Inppl1, Insr, Ip6k1, Ip6k3, Ipcef1, Ipmk, Ipo7, Ipo8, Iqgap3, Irak3, Irf2bp2, Irf5, Irs1, ISOC2, Isy1, Itch, Itga4, Itgav, Itgb3, Itgb8, Itpkc, Itpr2, Itpripl2,
Jade1, Jade2, Jakmip3, Jazf1, Jph2, Jph4, Kat6a, Kat6b, Kat8, Kazn, Kbtbd12, Kbtbd13, Kbtbd8, Kcna1, Kcnab2, Kcne4, Kcnh1, Kcnj16, Kcnj2, Kcnk10, Kcnk13, Kcnma1, Kcnq3, Kctd15, Kctd20,
Kctd7, Kdm3a, Kdm5a, Khdc4, KIAA0040, KIAA0355, KIAA0825, KIAA1147, KIAA1324L, KIAA1755, Kidins220, Kif14, Kif1a, Kif1c, Kif6, Kitl, Klf12, Klf13, Klf16, Klf2, Klf6, Klf9, Klhdc10, Klhl12, Klhl15,
Klhl18, Klhl31, Klhl32, Klhl5, Klk10, KLK2, Klkb1, KLLN, Kpna4, Kras, Krt15, Krt32, Krt71, L3mbtl3, Lamc2, Lamc3, Lamtor3, Laptm5, Larp1, Larp4b, Lclat1, Lcorl, Ldb3, Ldlr, Leap2,
Lemd1, Leprot, Lgalsl, Lgi2, Lhx4, Lima1, Limd1, Limk1, Lin28b, Lin7c, LINC00598, Liph, Lix1, Lmod1, Lmtk2, Lmx1b, Lnx1, Lonrf1, Lox, Loxl4, Lpcat2, Lpcat3, Lpgat1, Lpin2, Lpl,
Lpp, Lrch1, Lrch4, Lrp10, Lrp11, Lrp2bp, Lrrc42, Lrrc7, Lrrc8b, Lrrc8c, Lrrc8d, Lrrcc1, Lss, Ltbr, Luc7l3, Lurap1l, LY75-CD302, Lztfl1, Lzts3, Macc1, Macf1, Macrod2, Maea, Maf, Maf1,
Mafg, Mafk, Mamld1, Manbal, Map2k5, Map3k13, Map3k2, Map3k9, Map4, Map4k4, Mapk1, Mapk14, Mapkap1, Mapre2, Marchf3, Marchf4, Marcks, Mark1, Mast3, Mat2a, Mb21d2, Mbd4, Mbnl3, Mcrip1, Mcur1,
Meak7, Mef2a, Megf8, Mettl15, Mettl21a, Mettl8, Mettl9, Mfap3, Mff, Mfn1, Mga, Mib1, Micu1, Mief2, Mier3, Mif4gd, Mitf, Mkln1, Mlec, Mllt11, Mmel1, Mmp19, Mob1b, Mocs2, Mon2,
Mpeg1, Mphosph8, Mpp2, Mppe1, Mprip, Mpzl1, Mr1, Mre11a, Mreg, Mroh1, Mrpl17, Mrpl19, Mrpl22, Mrpl35, Mrpl37, Mrpl50, Msn, Msx1, Msx2, Mta1, Mtarc1, Mtch1, Mtg2, Mtmr4, Mtmr9,
Mtnr1a, Mtnr1b, Mtr, Mturn, Mtus2, Mtx3, Mucl3, Mxd3, Mxd4, Mycn, Myh3, Mylk4, Myo16, Myo1d, Myom1, Myoz3, Mysm1, N4bp3, Naa30, Naa50, Naga, Nanp, Nap1l5, Nasp, Nat8l,
Nav3, Ncam1, Ncbp3, Ncdn, Nckap5, Ncoa3, Ncoa4, Ncs1, Ndc1, Nde1, Ndp, Ndufb4, Necab1, Necap1, Nefm, Negr1, Nek2, Nemp2, Nes, Neurl2, Neurog2, Nf2, Nfasc, Nfat5, Nfatc1,
Nfatc3, Nfia, Nfxl1, Nfyc, Ngdn, Nhsl1, Niban1, Nkiras2, Nkpd1, Nktr, Nlk, Nln, Nmnat2, Nmt2, Nolc1, Nomo1, NOMO2, NOMO3, Nono, Nos1ap, Notch1, Notch2, NOTCH2NL, Notch4, Npas4,
Npm2, Npnt, Npr3, Nptx1, Nptxr, Nr2c2, Nr3c1, Nr4a3, Nrbf2, Nrbp1, Nrg2, Nrsn1, Nsd1, Nsd2, Ntng1, Ntrk2, Nuak1, Nudt16, Nup160, Nup210, Nup50, Nwd1, Nwd2, Nxn, Nxph1,
Nxph3, Nyap2, Oas2, Oca2, Ocln, Odf2, Ogt, Onecut2, Opcml, Osbpl11, Osbpl3, Osgin2, Osm, Ostc, Otud3, Otud4, Otulin, Otulinl, Ovol1, Oxtr, P2ry2, Pabir1, Pabpc1l2a, Pabpc1l2b, Pacsin2,
Pafah1b1, Pafah1b2, Pak1ip1, Pak2, Pak6, Pakap, Palmd, Paqr5, Paqr8, Parg, Pate3, Patz1, Pax5, Pax6, PBOV1, Pbrm1, Pcbp2, Pcdh10, Pcdh15, Pcdh17, Pcdh18, Pcdhb3, Pcdhga7, Pcid2, Pdcd11,
Pde10a, Pde1a, Pde3b, Pde4d, Pdgfd, Pdk1, Pdk3, Pdlim4, Pdp2, Pdzd2, Peg10, Peli2, Pex11g, Pex26, Pex3, Pfas, Pfkfb2, Pfkfb4, Phactr2, Phc3, Pheta1, Phf13, Phf21b, Phf3, Phip,
Phlpp2, Phtf2, Pi15, Pi4k2b, Pick1, Pigk, Pigt, Pik3cd, Pik3cg, Pik3ip1, Pik3r5, Pim3, Pitpnb, Pkia, Pak1, Pla2g15, Pla2r1, Plagl2, Plat, Plcb4, Plcg1, Plcxd3, Plek, Plekha1, Plekha2,
Plekha8, Plekhb2, Plekhf2, Plekhh2, Plekhm3, Plpbp, Plxdc1, Plxna4, Plxnc1, Pm20d2, Pmp2, Pnkd, POC1B-GALNT4, Pofut1, Pogk, Pola1, Poldip3, Polr1d, Polr3f, Pomgnt2, Pou2f1, Ppdpf, Ppic, Ppie, Ppil6,
Ppm1h, Ppp1cb, Ppp1r12b, Ppp1r15b, Ppp1r16a, Ppp1r16b, Ppp1r3d, Ppp2r2d, Ppp3ca, Ppp6r1, Prdm10, Prdm15, Prdm16, Prdm2, Prelp, Mbp, Prickle2, Prkacb, Prkci, Prkg2, Prmt2, Prpf18, Prpf40a, Prpf4b, Prr18,
Prrc2b, Psapl1, Psmb2, Psmc2, Psmd11, Pstpip1, Pstpip2, Ptar1, Ptbp2, Ptgis, Ptgr3, Ptpn11, Ptpn14, Ptpn2, Ptprb, Ptprq, Ptprt, Pttg1ip, Ptx3, Pura, Purb, Purg, Pwwp2a, Pxmp4, Tns1,
Pygo2, Qki, Qtman, R3hcc1l, Rab11fip2, Rab12, Rab2a, Rab3b, Rab6b, Rab9, Rad21, Raf1, Rag1, Ralbp1, Rap1b, Rap2a, Rap2b, Rarres1, Rasal2, Rasgrp3, Rassf2, Rassf8, Rbak, Rbbp9, Rbm12,
Rbm33, Rbm4, Rbm41, Rcan1, Rcbtb1, Rcc2, Rela, Relt, Reps2, Ret, Rflnb, Rgl3, Rhbdd1, Rhbdl3, Rhot2, Rimkla, Rims1, Rims2, Riox2, Ripk1, Rlim, Rnasel, Rnd1, Rnf11, Rnf114,
Rnf144a, Rnf152, Rnf169, Rnf180, Rnf215, Rnf217, Rnf39, Robo2, Rora, Rpa1, Rpgrip1l, Rpia, Rpl15, Rpl22, Rpp14, Rprd2, Rps6kb1, Rragd, Rreb1, Rrp12, Rrp15, Rrp7a, Rsu1, Rtel1, Runx2,
Rxra, Rxrb, Samd4, Samd5, Sar1b, Sarm1, Sbno1, Sc5d, Scai, Scamp1, Scamp5, Scg3, Scmh1, Scn1a, Scn2a, Scn2b, Scn3a, Scrn1, Sdc2, Sdhc, Sdk1, Sec14l5, Sec16a, Sec63, Selenoh,
Sema3c, Sema4f, Sema5a, Sema6d, Senp5, Sepsecs, Septin11, Septin2, Septin6, Septin8, Serinc5, Serp1, Sertad2, Sertm1, Sestd1, Setdb1, Sap130, Sfmbt2, Sfrp4, Sgcb, Sgk1, Sgsm1, Sgtb, Sh2b3, Sh2d1a,
Sh2d5, Sh3bp4, Sh3d19, Sh3pxd2a, Sh3tc2, Shb, Shc3, She, Shisa6, Shisa7, Shisa9, Shisal1, Shq1, Sik3, Sike1, Slc12a1, Slc12a7, Slc16a1, Slc16a13, Slc16a7, Slc17a4, Dda1, Slc1a2, Slc20a2, Slc22a15,
Slc23a1, Slc24a1, Slc24a2, Slc25a25, Slc25a34, Slc25a36, Slc26a2, Slc26a7, Slc2a12, Slc30a10, Slc30a7, Slc31a2, Slc35a3, Slc35f2, Slc38a12, Slc38a2, Slc39a14, Slc41a3, Slc46a1, Slc4a10, Slc4a4, Slc5a3, Slc6a15, Slc6a3, Slc7a11,
Slc7a14, Slc7a1, Slc7a8, Slc9a6, Slc9a8, Slc9a9, Slc9b1, Smad2, Smad3, Smad6, Smarcad1, Smarcc1, Smarce1, Smim12, Smim3, Smoc1, Sned1, Snrnp48, Snx13, Snx18, Snx20, Snx21, Snx33, Socs2, Socs6,
Sorbs1, Sorcs2, Xdh, Sorl1, Sox12, Sox4, Spag9, Spata2l, Spcs3, Spen, Spin1, Spns2, Sppl3, Sprtn, Spry1, Sptbn1, Sptbn2, Sptlc2, Sptlc3, Sptssa, Srf, Srgap1, Srrm4, Srsf1, Srsf10,
Srsf11, Srsf3, Srsf7, Srxn1, Ss18, Ssh1, Sspn, Ssx2ip, St6galnac4, St8sia2, St8sia4, Stam, Stard4, Stard5, Stard8, Stat2, Steap3, Steap4, Stim2, Stimate, Stk10, Stk17b, Stk32b, Stk35, Stk38,
Stk38l, Stk40, Stn1, Stradb, Strbp, Strn, Strn3, Strn4, Stub1, Stx17, Stx3, Stxbp5l, Sub1, Sufu, Sult4a1, Sun1, Sun2, Sun3, Supt16, Supt4a, Surf6, Syk, Syn2, Syndig1, Synpo,
Syp, Sypl2, Sys1, Syt1, Syt15, Syt16, Tab1, Taf5l, Tafa4, Tafa5, Tal1, Tango6, Taok2, Tapt1, Tardbp, Tatdn2, Tbc1d7, Tbccd1, Tbl1x, Tbl1xr1, Tbr1, Tbrg1, Tcfl5, Tchp, Tcp10,
TCP10L2, Tdrkh, Tecpr2, Tef, Tenm1, Tent5b, Tent5c, Tet1, Tet3, Tex2, Tex22, Tex264, Tfap2b, Tfdp1, Tfdp2, Tfr2, Tgfb2, Tgfb3, Tgfbi, Tgif2, Thap3, Thsd7a, Thumpd1, Tia1, Tifa,
Timm29, Tlcd4, Tle3, Tlk1, Tmem119, Tmem120b, Tmem127, Tmem131, Tmem132d, Tmem132e, Tmem135, Tmem139, Tmem154, TMEM155, Tmem163, Tmem169, Tmem179, Tmem229b, Tmem263, Tmem266, Tmem52b, TMEM56-RWDD3, Tmem64, Tmem65, Tmem86a,
Tmem87a, Tmem88, Tmem9, TMSB15B, Tmtc3, Tmx1, Tnfrsf4, Tnfsf11, Tnpo1, Tnrc6b, Tnrc6c, Tollip, Tpk1, Tprg1, Traf4, Trafd1, Trak2, Trank1, Trappc2, Trdmt1, Trhde, Tril, Trim33, Trim35, Trim41,
Trim55, Trim58, TRL-AAG2-3, Trpm6, Trpm7, Trpm8, Tspan14, Tspan17, Tspan9, Tspyl4, Tspyl5, Ttc33, Ttc38, Ttll6, Ttpal, Tub, Tusc1, Twsg1, Txlnb, Txlng, Txnip, Txnl4b, Tyw3, U2surp, Ubash3b,
Ube2e1, Ube2g2, Ube2q1, Ube2ql1, Ube2r2, Ube2z, Ube3a, Ubiad1, Ubxn2b, Ubxn4, Uck1, Ucp3, Ufd1, Unc119b, Unc13b, Unc13d, Unc45b, Unk, Urb2, Usp13, Usp36, Usp4, Usp42, Usp46, Usp7,
Uvrag, Vapb, Vars1, Vash1, Vax1, Vcp, Vdac2, Vdr, Vgll4, Vim, Virma, Vps13c, Vps26b, Vps41, Vps53, Vsig10, Vstm4, Wasl, Wbp1l, Wdr20, Wdr26, Wdr33, Wdr48, Wdr5, Wdr82,
Wdr88, Wfdc8, Wfikkn2, Wfs1, Wipf3, Wnt4, Wsb2, Wwp2, Xiap, Xkr4, Xkr6, Xrn1, Yars2, Yipf6, Ypel3, Ypel5, Ythdf1, Yy1, Zbtb21, Zbtb34, Zbtb39, Zbtb40, Zbtb42, Zbtb47, Zbtb5,
Zbtb7a, Zbtb7c, Zbtb8b, Zc3h12c, Zc3h12d, Zc3h4, Zcchc14, Zdbf2, Zdhhc17, Zdhhc22, Zdhhc3, Zdhhc8, Zfhx4, Zfp128, Zfp142, Zfp212, Zfp28, Zfp280c, Zfp346, Zfp365, Zfp367, Zfp512b, Zfp518b, Zfp609, Zfp618,
Zfp641, Zfp652, Zfp664, Zfp667, Zfr, Zfx, Zfyve27, Zhx1, Zhx2, Zkscan1, Zmym2, Zmym4, ZNF282, ZNF3, ZNF324, ZNF324B, ZNF395, ZNF469, ZNF644, ZNF831, ZNF853, Zscan12, Zswim6, Zswim7, Zwilch,
Zxdc
